# molecular_function (part 1 of 4)

Organism: Arabidopsis thaliana
Source: Gene Ontology annotations
Aspect: molecular function
Further genes annotated only to more specific terms: 16552
Evidence codes: ND no data

A molecular process that can be carried out by the action of a single macromolecular machine, usually via direct physical interactions with other molecular entities. Function in this sense denotes an action, or activity, that a gene product (or a complex) performs.

Genes annotated directly: enables, ND (10665):
2A6, AAE12, AAE16, AAE17, AAE18, AAE2, AAE5, ABA4, ABCI16, ABCI9, ABIL2, ABIL3, ABIL4, ABO5, ACD32.1, ACD6, ACHT5, ACR10, ACR11, ACR12, ACR9, AFP1, AGD1, AGD15, AGD4,
AGD7, AGD8, AGD9, AGG3, AGP1, AGP10, AGP11, AGP12, AGP13, AGP15, AGP16, AGP17, AGP18, AGP19, AGP2, AGP20, AGP21, AGP22, AGP24, AGP25, AGP26, AGP27, AGP3, AGP30, AGP31,
AGP4, AGP40, AGP41, AGP5, AGP6, AGP7, AGP9, AIG2, AIG2L, AILP1, AIR1, ALIS1, ALIS5, ALS3, ANK, ANK1, APC4, APG12B, APPR6, APRL4, APRL5, APRL6, APRL7, AR781, AR791,
ARABIDILLO-2, ARGOS, ARL, ARL1, ARL2, ARO1, ARO2, ARO3, ARO4, ARP4A, ARP9, ARV1, ARV2, ASG1, ASG7, ASG8, ASHR2, ASML2, ASY2, AT14A, At17.1, AT1G01130, AT1G01150, AT1G01170, AT1G01240,
AT1G01305, AT1G01310, AT1G01335, AT1G01350, AT1G01400, AT1G01440, AT1G01448, AT1G01453, AT1G01630, AT1G01715, AT1G01725, AT1G01730, AT1G01770, AT1G01800, AT1G01810, AT1G01830, AT1G01840, AT1G01930, AT1G01970, AT1G01990, AT1G02067, AT1G02070, AT1G02110, AT1G02160, AT1G02180,
AT1G02290, AT1G02320, AT1G02330, AT1G02350, AT1G02370, AT1G02380, AT1G02405, AT1G02470, AT1G02475, AT1G02490, AT1G02540, AT1G02570, AT1G02575, AT1G02650, AT1G02705, AT1G02710, AT1G02750, AT1G02770, AT1G02813, AT1G02816, AT1G02870, AT1G02952, AT1G02960, AT1G02965, AT1G02990,
AT1G03010, AT1G03100, AT1G03103, AT1G03106, AT1G03140, AT1G03165, AT1G03200, AT1G03240, AT1G03260, AT1G03280, AT1G03320, AT1G03325, AT1G03340, AT1G03350, AT1G03365, AT1G03370, AT1G03395, AT1G03440, AT1G03495, AT1G03502, AT1G03545, AT1G03620, AT1G03660, AT1G03670, AT1G03700,
AT1G03710, AT1G03730, AT1G03810, AT1G03935, AT1G03940, AT1G03982, AT1G04000, AT1G04030, AT1G04090, AT1G04105, AT1G04140, AT1G04150, AT1G04200, AT1G04230, AT1G04340, AT1G04360, AT1G04390, AT1G04420, AT1G04425, AT1G04455, AT1G04470, AT1G04490, AT1G04500, AT1G04540, AT1G04555,
AT1G04590, AT1G04645, AT1G04660, AT1G04670, AT1G04770, AT1G04778, AT1G04780, AT1G04800, AT1G04850, AT1G04895, AT1G04945, AT1G04985, AT1G05005, AT1G05035, AT1G05040, AT1G05060, AT1G05070, AT1G05080, AT1G05085, AT1G05087, AT1G05090, AT1G05136, AT1G05205, AT1G05210, AT1G05220,
AT1G05291, AT1G05320, AT1G05330, AT1G05370, AT1G05400, AT1G05430, AT1G05440, AT1G05450, AT1G05540, AT1G05575, AT1G05640, AT1G05730, AT1G05740, AT1G05770, AT1G05780, AT1G05783, AT1G05785, AT1G05790, AT1G05835, AT1G05860, AT1G05870, AT1G05894, AT1G05920, AT1G05930, AT1G05950,
AT1G05960, AT1G06010, AT1G06045, AT1G06050, AT1G06148, AT1G06240, AT1G06265, AT1G06320, AT1G06330, AT1G06420, AT1G06475, AT1G06500, AT1G06540, AT1G06580, AT1G06630, AT1G06790, AT1G06923, AT1G06925, AT1G06930, AT1G06960, AT1G06980, AT1G07020, AT1G07040, AT1G07050, AT1G07128,
AT1G07135, AT1G07170, AT1G07175, AT1G07190, AT1G07220, AT1G07280, AT1G07300, AT1G07310, AT1G07450, AT1G07470, AT1G07473, AT1G07476, AT1G07480, AT1G07485, AT1G07590, AT1G07660, AT1G07680, AT1G07690, AT1G07700, AT1G07710, AT1G07730, AT1G07747, AT1G07795, AT1G07820, AT1G07840,
AT1G07860, AT1G07885, AT1G07901, AT1G07902, AT1G08005, AT1G08035, AT1G08050, AT1G08160, AT1G08165, AT1G08220, AT1G08270, AT1G08310, AT1G08315, AT1G08340, AT1G08390, AT1G08400, AT1G08440, AT1G08580, AT1G08592, AT1G08645, AT1G08790, AT1G08985, AT1G09176, AT1G09200, AT1G09245,
AT1G09260, AT1G09310, AT1G09421, AT1G09460, AT1G09483, AT1G09520, AT1G09580, AT1G09590, AT1G09625, AT1G09645, AT1G09650, AT1G09665, AT1G09690, AT1G09710, AT1G09750, AT1G09794, AT1G09812, AT1G09920, AT1G09980, AT1G09995, AT1G10020, AT1G10040, AT1G10110, AT1G10140, AT1G10190,
AT1G10220, AT1G10225, AT1G10340, AT1G10385, AT1G10395, AT1G10410, AT1G10417, AT1G10455, AT1G10588, AT1G10657, AT1G10660, AT1G10715, AT1G10717, AT1G10720, AT1G10740, AT1G10745, AT1G10747, AT1G10750, AT1G10790, AT1G10820, AT1G10865, AT1G10875, AT1G10890, AT1G10980, AT1G10990,
AT1G11060, AT1G11070, AT1G11112, AT1G11120, AT1G11125, AT1G11145, AT1G11175, AT1G11210, AT1G11220, AT1G11230, AT1G11270, AT1G11320, AT1G11360, AT1G11380, AT1G11470, AT1G11500, AT1G11520, AT1G11540, AT1G11560, AT1G11572, AT1G11591, AT1G11592, AT1G11608, AT1G11620, AT1G11630,
AT1G11655, AT1G11684, AT1G11690, AT1G11700, AT1G11740, AT1G11765, AT1G11785, AT1G11850, AT1G11905, AT1G11925, AT1G11970, AT1G12015, AT1G12020, AT1G12030, AT1G12064, AT1G12080, AT1G12100, AT1G12150, AT1G12170, AT1G12180, AT1G12190, AT1G12211, AT1G12244, AT1G12250, AT1G12320,
AT1G12330, AT1G12380, AT1G12400, AT1G12411, AT1G12450, AT1G12615, AT1G12620, AT1G12650, AT1G12660, AT1G12663, AT1G12665, AT1G12672, AT1G12730, AT1G12775, AT1G12805, AT1G12830, AT1G12845, AT1G12850, AT1G12870, AT1G12930, AT1G12960, AT1G13040, AT1G13050, AT1G13143, AT1G13160,
AT1G13200, AT1G13230, AT1G13310, AT1G13340, AT1G13360, AT1G13380, AT1G13390, AT1G13448, AT1G13470, AT1G13480, AT1G13485, AT1G13500, AT1G13510, AT1G13520, AT1G13530, AT1G13540, AT1G13550, AT1G13605, AT1G13607, AT1G13608, AT1G13609, AT1G13630, AT1G13650, AT1G13670, AT1G13755,
AT1G13760, AT1G13780, AT1G13805, AT1G13810, AT1G13825, AT1G13830, AT1G13880, AT1G13910, AT1G13920, AT1G13990, AT1G14010, AT1G14048, AT1G14060, AT1G14160, AT1G14180, AT1G14300, AT1G14310, AT1G14315, AT1G14330, AT1G14340, AT1G14345, AT1G14430, AT1G14450, AT1G14453, AT1G14455,
AT1G14480, AT1G14500, AT1G14518, AT1G14590, AT1G14642, AT1G14670, AT1G14680, AT1G14755, AT1G14780, AT1G14800, AT1G14820, AT1G14940, AT1G14950, AT1G14960, AT1G14990, AT1G15010, AT1G15015, AT1G15030, AT1G15085, AT1G15120, AT1G15175, AT1G15190, AT1G15230, AT1G15260, AT1G15330,
AT1G15350, AT1G15385, AT1G15415, AT1G15420, AT1G15430, AT1G15590, AT1G15600, AT1G15610, AT1G15620, AT1G15625, AT1G15630, AT1G15640, AT1G15670, AT1G15680, AT1G15740, AT1G15757, AT1G15760, AT1G15800, AT1G15825, AT1G15830, AT1G15840, AT1G15850, AT1G15870, AT1G15885, AT1G15900,
AT1G15940, AT1G16000, AT1G16022, AT1G16025, AT1G16080, AT1G16170, AT1G16180, AT1G16250, AT1G16290, AT1G16320, AT1G16360, AT1G16500, AT1G16510, AT1G16515, AT1G16520, AT1G16630, AT1G16680, AT1G16750, AT1G16770, AT1G16790, AT1G16810, AT1G16820, AT1G16825, AT1G16840, AT1G16850,
AT1G16860, AT1G16905, AT1G16916, AT1G16930, AT1G16940, AT1G16945, AT1G16960, AT1G17010, AT1G17030, AT1G17065, AT1G17130, AT1G17145, AT1G17255, AT1G17285, AT1G17300, AT1G17330, AT1G17345, AT1G17360, AT1G17400, AT1G17430, AT1G17490, AT1G17510, AT1G17620, AT1G17665, AT1G17680,
AT1G17744, AT1G17830, AT1G17850, AT1G17930, AT1G17940, AT1G18000, AT1G18010, AT1G18193, AT1G18197, AT1G18265, AT1G18280, AT1G18290, AT1G18340, AT1G18382, AT1G18420, AT1G18470, AT1G18486, AT1G18610, AT1G18700, AT1G18735, AT1G18773, AT1G18810, AT1G18850, AT1G18871, AT1G18900,
AT1G18975, AT1G19020, AT1G19060, AT1G19070, AT1G19086, AT1G19110, AT1G19115, AT1G19130, AT1G19160, AT1G19240, AT1G19370, AT1G19380, AT1G19394, AT1G19397, AT1G19410, AT1G19460, AT1G19470, AT1G19500, AT1G19530, AT1G19565, AT1G19600, AT1G19620, AT1G19680, AT1G19750, AT1G19830,
AT1G19840, AT1G19930, AT1G19960, AT1G19980, AT1G19990, AT1G20030, AT1G20065, AT1G20070, AT1G20100, AT1G20180, AT1G20225, AT1G20240, AT1G20280, AT1G20290, AT1G20300, AT1G20310, AT1G20360, AT1G20400, AT1G20405, AT1G20470, AT1G20515, AT1G20520, AT1G20530, AT1G20540, AT1G20600,
AT1G20670, AT1G20680, AT1G20683, AT1G20687, AT1G20730, AT1G20735, AT1G20740, AT1G20790, AT1G20795, AT1G20800, AT1G20803, AT1G20870, AT1G20875, AT1G20890, AT1G20923, AT1G20925, AT1G20990, AT1G21000, AT1G21010, AT1G21050, AT1G21060, AT1G21065, AT1G21080, AT1G21090, AT1G21280,
AT1G21313, AT1G21323, AT1G21326, AT1G21370, AT1G21395, AT1G21470, AT1G21475, AT1G21510, AT1G21520, AT1G21528, AT1G21530, AT1G21560, AT1G21580, AT1G21651, AT1G21670, AT1G21680, AT1G21695, AT1G21722, AT1G21738, AT1G21740, AT1G21770, AT1G21790, AT1G21830, AT1G21835, AT1G21864,
AT1G21866, AT1G21920, AT1G21925, AT1G21928, AT1G21930, AT1G21940, AT1G21950, AT1G21990, AT1G22000, AT1G22010, AT1G22030, AT1G22040, AT1G22060, AT1G22065, AT1G22080, AT1G22110, AT1G22120, AT1G22140, AT1G22200, AT1G22230, AT1G22420, AT1G22470, AT1G22520, AT1G22600, AT1G22610,
AT1G22630, AT1G22680, AT1G22690, AT1G22750, AT1G22790, AT1G22850, AT1G22900, AT1G22930, AT1G22970, AT1G22980, AT1G23037, AT1G23040, AT1G23050, AT1G23110, AT1G23120, AT1G23130, AT1G23150, AT1G23170, AT1G23201, AT1G23230, AT1G23270, AT1G23280, AT1G23330, AT1G23340, AT1G23510,
AT1G23520, AT1G23530, AT1G23560, AT1G23570, AT1G23580, AT1G23590, AT1G23600, AT1G23610, AT1G23640, AT1G23645, AT1G23650, AT1G23660, AT1G23670, AT1G23680, AT1G23690, AT1G23710, AT1G23750, AT1G23830, AT1G23840, AT1G23850, AT1G23880, AT1G23890, AT1G23910, AT1G23915, AT1G23950,
AT1G23960, AT1G23965, AT1G23970, AT1G23985, AT1G23995, AT1G24000, AT1G24010, AT1G24050, AT1G24060, AT1G24062, AT1G24130, AT1G24145, AT1G24147, AT1G24148, AT1G24159, AT1G24160, AT1G24256, AT1G24265, AT1G24267, AT1G24270, AT1G24300, AT1G24350, AT1G24380, AT1G24388, AT1G24390,
AT1G24405, AT1G24420, AT1G24430, AT1G24475, AT1G24485, AT1G24530, AT1G24545, AT1G24575, AT1G24577, AT1G24580, AT1G24600, AT1G24660, AT1G24800, AT1G24822, AT1G24851, AT1G24881, AT1G24909, AT1G24996, AT1G25025, AT1G25055, AT1G25083, AT1G25097, AT1G25112, AT1G25150, AT1G25155,
AT1G25175, AT1G25180, AT1G25211, AT1G25260, AT1G25275, AT1G25277, AT1G25300, AT1G25370, AT1G25375, AT1G25400, AT1G25420, AT1G25422, AT1G25570, AT1G25682, AT1G25988, AT1G26090, AT1G26140, AT1G26180, AT1G26208, AT1G26218, AT1G26225, AT1G26235, AT1G26290, AT1G26300, AT1G26330,
AT1G26350, AT1G26450, AT1G26470, AT1G26510, AT1G26515, AT1G26530, AT1G26558, AT1G26580, AT1G26650, AT1G26680, AT1G26690, AT1G26710, AT1G26720, AT1G26750, AT1G26761, AT1G26762, AT1G26773, AT1G26795, AT1G26796, AT1G26797, AT1G26798, AT1G26799, AT1G26815, AT1G26890, AT1G26920,
AT1G26921, AT1G26930, AT1G26976, AT1G27000, AT1G27008, AT1G27020, AT1G27030, AT1G27060, AT1G27100, AT1G27110, AT1G27135, AT1G27150, AT1G27290, AT1G27330, AT1G27350, AT1G27385, AT1G27410, AT1G27420, AT1G27430, AT1G27435, AT1G27470, AT1G27490, AT1G27540, AT1G27550, AT1G27555,
AT1G27565, AT1G27570, AT1G27580, AT1G27595, AT1G27610, AT1G27640, AT1G27670, AT1G27690, AT1G27700, AT1G27710, AT1G27850, AT1G27860, AT1G27990, AT1G28000, AT1G28005, AT1G28020, AT1G28040, AT1G28060, AT1G28070, AT1G28080, AT1G28100, AT1G28135, AT1G28140, AT1G28150, AT1G28190,
AT1G28265, AT1G28305, AT1G28306, AT1G28375, AT1G28395, AT1G28400, AT1G28410, AT1G28500, AT1G28510, AT1G28530, AT1G28540, AT1G28630, AT1G28640, AT1G28685, AT1G28695, AT1G28700, AT1G28710, AT1G28765, AT1G28815, AT1G29000, AT1G29005, AT1G29040, AT1G29041, AT1G29060, AT1G29120,
AT1G29140, AT1G29179, AT1G29180, AT1G29195, AT1G29220, AT1G29240, AT1G29320, AT1G29355, AT1G29380, AT1G29418, AT1G29420, AT1G29435, AT1G29450, AT1G29460, AT1G29465, AT1G29480, AT1G29490, AT1G29500, AT1G29520, AT1G29530, AT1G29535, AT1G29540, AT1G29580, AT1G29620, AT1G29640,
AT1G29700, AT1G29775, AT1G29840, AT1G29980, AT1G30020, AT1G30060, AT1G30090, AT1G30130, AT1G30140, AT1G30160, AT1G30170, AT1G30190, AT1G30200, AT1G30240, AT1G30250, AT1G30260, AT1G30282, AT1G30300, AT1G30320, AT1G30440, AT1G30475, AT1G30515, AT1G30690, AT1G30750, AT1G30755,
AT1G30757, AT1G30780, AT1G30790, AT1G30795, AT1G30800, AT1G30814, AT1G30845, AT1G30860, AT1G30880, AT1G30890, AT1G30925, AT1G30930, AT1G30972, AT1G30974, AT1G30990, AT1G31000, AT1G31040, AT1G31080, AT1G31090, AT1G31095, AT1G31130, AT1G31163, AT1G31175, AT1G31243, AT1G31250,
AT1G31255, AT1G31270, AT1G31300, AT1G31335, AT1G31370, AT1G31380, AT1G31390, AT1G31400, AT1G31460, AT1G31485, AT1G31510, AT1G31520, AT1G31555, AT1G31620, AT1G31750, AT1G31760, AT1G31772, AT1G31835, AT1G31840, AT1G31870, AT1G31935, AT1G31940, AT1G31960, AT1G31990, AT1G32000,
AT1G32010, AT1G32020, AT1G32030, AT1G32120, AT1G32127, AT1G32140, AT1G32172, AT1G32225, AT1G32260, AT1G32280, AT1G32337, AT1G32375, AT1G32410, AT1G32420, AT1G32430, AT1G32460, AT1G32470, AT1G32570, AT1G32575, AT1G32583, AT1G32585, AT1G32600, AT1G32610, AT1G32630, AT1G32650,
AT1G32660, AT1G32690, AT1G32720, AT1G32730, AT1G32760, AT1G32763, AT1G32810, AT1G32880, AT1G32920, AT1G32928, AT1G32975, AT1G33010, AT1G33020, AT1G33055, AT1G33102, AT1G33230, AT1G33415, AT1G33420, AT1G33475, AT1G33490, AT1G33500, AT1G33530, AT1G33590, AT1G33607, AT1G33610,
AT1G33640, AT1G33670, AT1G33710, AT1G33790, AT1G33810, AT1G33820, AT1G33830, AT1G33840, AT1G33850, AT1G33860, AT1G33880, AT1G33890, AT1G33900, AT1G33910, AT1G33930, AT1G33945, AT1G33950, AT1G34010, AT1G34015, AT1G34042, AT1G34046, AT1G34047, AT1G34049, AT1G34050, AT1G34070,
AT1G34095, AT1G34220, AT1G34270, AT1G34315, AT1G34317, AT1G34320, AT1G34350, AT1G34400, AT1G34403, AT1G34440, AT1G34560, AT1G34570, AT1G34630, AT1G34640, AT1G34792, AT1G34795, AT1G34800, AT1G34805, AT1G34807, AT1G34810, AT1G34812, AT1G34815, AT1G34817, AT1G34820, AT1G34822,
AT1G34825, AT1G34827, AT1G34830, AT1G34840, AT1G34850, AT1G34855, AT1G34860, AT1G34910, AT1G34930, AT1G35030, AT1G35035, AT1G35040, AT1G35150, AT1G35170, AT1G35180, AT1G35181, AT1G35190, AT1G35210, AT1G35215, AT1G35220, AT1G35242, AT1G35255, AT1G35320, AT1G35330, AT1G35340,
AT1G35353, AT1G35365, AT1G35375, AT1G35400, AT1G35410, AT1G35430, AT1G35435, AT1G35500, AT1G35537, AT1G35545, AT1G35610, AT1G35614, AT1G35617, AT1G35660, AT1G35780, AT1G35820, AT1G35830, AT1G35880, AT1G35895, AT1G36020, AT1G36030, AT1G36050, AT1G36070, AT1G36078, AT1G36085,
AT1G36100, AT1G36230, AT1G36272, AT1G36320, AT1G36325, AT1G36380, AT1G36623, AT1G36627, AT1G36675, AT1G36745, AT1G36756, AT1G36920, AT1G36922, AT1G36925, AT1G36940, AT1G36942, AT1G36960, AT1G36970, AT1G36980, AT1G36990, AT1G37000, AT1G37010, AT1G37113, AT1G38790, AT1G39060,
AT1G40083, AT1G40086, AT1G40087, AT1G40090, AT1G40104, AT1G40129, AT1G40390, AT1G41820, AT1G41920, AT1G42080, AT1G42190, AT1G42480, AT1G42525, AT1G42700, AT1G42710, AT1G43000, AT1G43005, AT1G43010, AT1G43020, AT1G43040, AT1G43145, AT1G43171, AT1G43245, AT1G43260, AT1G43310,
AT1G43320, AT1G43415, AT1G43605, AT1G43630, AT1G43665, AT1G43666, AT1G43667, AT1G43680, AT1G43720, AT1G43722, AT1G43730, AT1G43760, AT1G43765, AT1G43810, AT1G43815, AT1G43825, AT1G43910, AT1G43970, AT1G44000, AT1G44010, AT1G44020, AT1G44030, AT1G44050, AT1G44080, AT1G44085,
AT1G44130, AT1G44191, AT1G44224, AT1G44414, AT1G44478, AT1G44608, AT1G44740, AT1G44760, AT1G44770, AT1G44780, AT1G44940, AT1G44941, AT1G44960, AT1G44990, AT1G45010, AT1G45110, AT1G45150, AT1G45163, AT1G45165, AT1G45207, AT1G45215, AT1G45221, AT1G45223, AT1G45229, AT1G45243,
AT1G45248, AT1G45403, AT1G45545, AT1G45688, AT1G46336, AT1G46554, AT1G46696, AT1G46840, AT1G46912, AT1G46984, AT1G47130, AT1G47265, AT1G47271, AT1G47280, AT1G47300, AT1G47310, AT1G47317, AT1G47350, AT1G47389, AT1G47390, AT1G47395, AT1G47450, AT1G47470, AT1G47495, AT1G47610,
AT1G47640, AT1G47657, AT1G47660, AT1G47680, AT1G47690, AT1G47695, AT1G47700, AT1G47730, AT1G47765, AT1G47770, AT1G47790, AT1G47800, AT1G47810, AT1G47813, AT1G47885, AT1G47900, AT1G47915, AT1G47920, AT1G47940, AT1G47970, AT1G47980, AT1G48060, AT1G48095, AT1G48145, AT1G48170,
AT1G48180, AT1G48190, AT1G48195, AT1G48200, AT1G48220, AT1G48325, AT1G48330, AT1G48355, AT1G48390, AT1G48400, AT1G48440, AT1G48510, AT1G48540, AT1G48550, AT1G48690, AT1G48698, AT1G48720, AT1G48725, AT1G48730, AT1G48745, AT1G48750, AT1G48770, AT1G48780, AT1G48840, AT1G48912,
AT1G48953, AT1G48960, AT1G48990, AT1G49000, AT1G49030, AT1G49032, AT1G49110, AT1G49140, AT1G49150, AT1G49170, AT1G49200, AT1G49205, AT1G49220, AT1G49225, AT1G49230, AT1G49260, AT1G49290, AT1G49310, AT1G49330, AT1G49360, AT1G49380, AT1G49390, AT1G49405, AT1G49450, AT1G49470,
AT1G49475, AT1G49500, AT1G49520, AT1G49610, AT1G49680, AT1G49700, AT1G49715, AT1G49750, AT1G49790, AT1G49840, AT1G49870, AT1G49930, AT1G49938, AT1G49940, AT1G49975, AT1G50020, AT1G50040, AT1G50050, AT1G50060, AT1G50080, AT1G50120, AT1G50190, AT1G50220, AT1G50290, AT1G50470,
AT1G50530, AT1G50570, AT1G50575, AT1G50590, AT1G50620, AT1G50630, AT1G50650, AT1G50660, AT1G50690, AT1G50720, AT1G50730, AT1G50732, AT1G50745, AT1G50750, AT1G50760, AT1G50770, AT1G50780, AT1G50790, AT1G50820, AT1G50830, AT1G50870, AT1G50880, AT1G50910, AT1G50930, AT1G50950,
AT1G50970, AT1G50980, AT1G51000, AT1G51010, AT1G51030, AT1G51035, AT1G51055, AT1G51080, AT1G51110, AT1G51130, AT1G51160, AT1G51172, AT1G51230, AT1G51240, AT1G51250, AT1G51290, AT1G51320, AT1G51350, AT1G51355, AT1G51370, AT1G51400, AT1G51402, AT1G51405, AT1G51430, AT1G51538,
AT1G51540, AT1G51560, AT1G51645, AT1G51670, AT1G51730, AT1G51745, AT1G51823, AT1G51840, AT1G51900, AT1G51913, AT1G51915, AT1G51920, AT1G51930, AT1G51970, AT1G52000, AT1G52070, AT1G52100, AT1G52120, AT1G52130, AT1G52140, AT1G52155, AT1G52200, AT1G52270, AT1G52315, AT1G52320,
AT1G52325, AT1G52330, AT1G52342, AT1G52343, AT1G52390, AT1G52415, AT1G52440, AT1G52460, AT1G52470, AT1G52490, AT1G52495, AT1G52530, AT1G52550, AT1G52560, AT1G52565, AT1G52615, AT1G52618, AT1G52650, AT1G52680, AT1G52710, AT1G52720, AT1G52770, AT1G52780, AT1G52825, AT1G52855,
AT1G52857, AT1G52870, AT1G52900, AT1G52905, AT1G52910, AT1G53010, AT1G53035, AT1G53060, AT1G53070, AT1G53080, AT1G53110, AT1G53120, AT1G53180, AT1G53200, AT1G53233, AT1G53260, AT1G53265, AT1G53282, AT1G53285, AT1G53325, AT1G53340, AT1G53345, AT1G53360, AT1G53366, AT1G53370,
AT1G53380, AT1G53400, AT1G53450, AT1G53541, AT1G53542, AT1G53550, AT1G53560, AT1G53610, AT1G53620, AT1G53625, AT1G53633, AT1G53635, AT1G53640, AT1G53655, AT1G53705, AT1G53760, AT1G53801, AT1G53815, AT1G53820, AT1G53860, AT1G53870, AT1G53875, AT1G53885, AT1G53887, AT1G53890,
AT1G53903, AT1G53935, AT1G54070, AT1G54095, AT1G54120, AT1G54215, AT1G54217, AT1G54300, AT1G54355, AT1G54380, AT1G54400, AT1G54420, AT1G54445, AT1G54520, AT1G54540, AT1G54550, AT1G54575, AT1G54590, AT1G54640, AT1G54700, AT1G54720, AT1G54740, AT1G54770, AT1G54773, AT1G54775,
AT1G54860, AT1G54890, AT1G54920, AT1G54950, AT1G54953, AT1G55000, AT1G55030, AT1G55070, AT1G55152, AT1G55160, AT1G55175, AT1G55205, AT1G55207, AT1G55210, AT1G55220, AT1G55230, AT1G55240, AT1G55260, AT1G55265, AT1G55280, AT1G55290, AT1G55335, AT1G55340, AT1G55360, AT1G55365,
AT1G55380, AT1G55390, AT1G55430, AT1G55440, AT1G55475, AT1G55525, AT1G55535, AT1G55546, AT1G55590, AT1G55660, AT1G55673, AT1G55675, AT1G55680, AT1G55710, AT1G55750, AT1G55755, AT1G55760, AT1G55775, AT1G55840, AT1G55865, AT1G55917, AT1G55928, AT1G55945, AT1G55947, AT1G55980,
AT1G55990, AT1G56020, AT1G56040, AT1G56045, AT1G56085, AT1G56090, AT1G56105, AT1G56150, AT1G56165, AT1G56210, AT1G56220, AT1G56225, AT1G56230, AT1G56233, AT1G56270, AT1G56290, AT1G56300, AT1G56320, AT1G56385, AT1G56400, AT1G56415, AT1G56418, AT1G56420, AT1G56423, AT1G56460,
AT1G56500, AT1G56530, AT1G56553, AT1G56555, AT1G56610, AT1G56612, AT1G56660, AT1G57540, AT1G57550, AT1G57565, AT1G57580, AT1G57613, AT1G57620, AT1G57630, AT1G57650, AT1G57660, AT1G57670, AT1G57690, AT1G57760, AT1G57765, AT1G57775, AT1G57777, AT1G57780, AT1G57830, AT1G57850,
AT1G57860, AT1G57906, AT1G58007, AT1G58025, AT1G58037, AT1G58055, AT1G58090, AT1G58120, AT1G58150, AT1G58170, AT1G58223, AT1G58225, AT1G58230, AT1G58235, AT1G58242, AT1G58245, AT1G58248, AT1G58310, AT1G58320, AT1G58420, AT1G58460, AT1G58590, AT1G58643, AT1G58766, AT1G58808,
AT1G58936, AT1G59077, AT1G59312, AT1G59453, AT1G59630, AT1G59675, AT1G59690, AT1G59710, AT1G59722, AT1G59723, AT1G59724, AT1G59833, AT1G59865, AT1G59885, AT1G60010, AT1G60060, AT1G60095, AT1G60110, AT1G60130, AT1G60200, AT1G60320, AT1G60370, AT1G60400, AT1G60410, AT1G60525,
AT1G60545, AT1G60570, AT1G60640, AT1G60670, AT1G60720, AT1G60783, AT1G60787, AT1G60830, AT1G60970, AT1G60995, AT1G61030, AT1G61060, AT1G61065, AT1G61080, AT1G61090, AT1G61093, AT1G61095, AT1G61097, AT1G61100, AT1G61105, AT1G61160, AT1G61165, AT1G61170, AT1G61200, AT1G61255,
AT1G61260, AT1G61310, AT1G61320, AT1G61330, AT1G61350, AT1G61415, AT1G61450, AT1G61540, AT1G61562, AT1G61565, AT1G61575, AT1G61600, AT1G61640, AT1G61667, AT1G61670, AT1G61688, AT1G61710, AT1G61740, AT1G61750, AT1G61760, AT1G61770, AT1G61795, AT1G61840, AT1G61900, AT1G61920,
AT1G61930, AT1G62000, AT1G62030, AT1G62045, AT1G62050, AT1G62060, AT1G62070, AT1G62080, AT1G62190, AT1G62210, AT1G62220, AT1G62225, AT1G62240, AT1G62250, AT1G62270, AT1G62333, AT1G62350, AT1G62370, AT1G62420, AT1G62421, AT1G62422, AT1G62500, AT1G62510, AT1G62515, AT1G62530,
AT1G62680, AT1G62690, AT1G62730, AT1G62790, AT1G62870, AT1G62886, AT1G62895, AT1G62910, AT1G62914, AT1G62915, AT1G62920, AT1G62935, AT1G62978, AT1G62981, AT1G63055, AT1G63057, AT1G63060, AT1G63070, AT1G63080, AT1G63105, AT1G63110, AT1G63130, AT1G63150, AT1G63190, AT1G63200,
AT1G63205, AT1G63206, AT1G63220, AT1G63230, AT1G63295, AT1G63300, AT1G63310, AT1G63320, AT1G63330, AT1G63340, AT1G63400, AT1G63410, AT1G63420, AT1G63520, AT1G63522, AT1G63530, AT1G63535, AT1G63550, AT1G63570, AT1G63580, AT1G63590, AT1G63600, AT1G63615, AT1G63630, AT1G63720,
AT1G63810, AT1G63820, AT1G63830, AT1G63850, AT1G63950, AT1G64020, AT1G64050, AT1G64065, AT1G64107, AT1G64130, AT1G64140, AT1G64180, AT1G64185, AT1G64195, AT1G64235, AT1G64290, AT1G64295, AT1G64320, AT1G64340, AT1G64355, AT1G64360, AT1G64385, AT1G64405, AT1G64430, AT1G64450,
AT1G64455, AT1G64540, AT1G64561, AT1G64572, AT1G64580, AT1G64583, AT1G64584, AT1G64590, AT1G64610, AT1G64700, AT1G64795, AT1G64870, AT1G65000, AT1G65010, AT1G65020, AT1G65032, AT1G65050, AT1G65150, AT1G65160, AT1G65180, AT1G65210, AT1G65220, AT1G65230, AT1G65270, AT1G65280,
AT1G65295, AT1G65342, AT1G65346, AT1G65349, AT1G65370, AT1G65425, AT1G65483, AT1G65541, AT1G65690, AT1G65710, AT1G65720, AT1G65735, AT1G65760, AT1G65845, AT1G65870, AT1G65900, AT1G65920, AT1G65985, AT1G66000, AT1G66060, AT1G66070, AT1G66100, AT1G66110, AT1G66190, AT1G66235,
AT1G66245, AT1G66290, AT1G66300, AT1G66320, AT1G66330, AT1G66345, AT1G66440, AT1G66450, AT1G66465, AT1G66480, AT1G66490, AT1G66510, AT1G66640, AT1G66820, AT1G66850, AT1G66852, AT1G66855, AT1G66870, AT1G66890, AT1G67020, AT1G67035, AT1G67050, AT1G67060, AT1G67130, AT1G67148,
AT1G67150, AT1G67160, AT1G67170, AT1G67235, AT1G67238, AT1G67250, AT1G67270, AT1G67328, AT1G67350, AT1G67360, AT1G67365, AT1G67390, AT1G67400, AT1G67410, AT1G67450, AT1G67455, AT1G67540, AT1G67570, AT1G67590, AT1G67600, AT1G67623, AT1G67660, AT1G67670, AT1G67785, AT1G67790,
AT1G67855, AT1G67856, AT1G67860, AT1G67865, AT1G67870, AT1G67900, AT1G67910, AT1G67920, AT1G68030, AT1G68140, AT1G68185, AT1G68220, AT1G68230, AT1G68238, AT1G68250, AT1G68270, AT1G68300, AT1G68325, AT1G68340, AT1G68350, AT1G68430, AT1G68440, AT1G68490, AT1G68500, AT1G68526,
AT1G68585, AT1G68630, AT1G68680, AT1G68700, AT1G68723, AT1G68780, AT1G68820, AT1G68845, AT1G68862, AT1G68875, AT1G68877, AT1G68905, AT1G68907, AT1G68935, AT1G68937, AT1G68945, AT1G68960, AT1G68980, AT1G69030, AT1G69050, AT1G69060, AT1G69070, AT1G69080, AT1G69090, AT1G69150,
AT1G69160, AT1G69210, AT1G69290, AT1G69325, AT1G69330, AT1G69340, AT1G69430, AT1G69460, AT1G69470, AT1G69587, AT1G69610, AT1G69650, AT1G69660, AT1G69710, AT1G69760, AT1G69800, AT1G69818, AT1G69825, AT1G69828, AT1G69890, AT1G69900, AT1G69980, AT1G70020, AT1G70040, AT1G70100,
AT1G70120, AT1G70150, AT1G70160, AT1G70175, AT1G70180, AT1G70209, AT1G70220, AT1G70270, AT1G70280, AT1G70335, AT1G70350, AT1G70360, AT1G70380, AT1G70390, AT1G70400, AT1G70420, AT1G70450, AT1G70470, AT1G70475, AT1G70505, AT1G70550, AT1G70620, AT1G70640, AT1G70780, AT1G70860,
AT1G70870, AT1G70880, AT1G70900, AT1G70944, AT1G70949, AT1G70950, AT1G70960, AT1G70970, AT1G70985, AT1G70990, AT1G71000, AT1G71015, AT1G71060, AT1G71110, AT1G71150, AT1G71235, AT1G71240, AT1G71290, AT1G71320, AT1G71470, AT1G71480, AT1G71528, AT1G71740, AT1G71780, AT1G71828,
AT1G71840, AT1G71865, AT1G71866, AT1G71910, AT1G71940, AT1G71970, AT1G72020, AT1G72070, AT1G72080, AT1G72100, AT1G72141, AT1G72160, AT1G72170, AT1G72200, AT1G72220, AT1G72240, AT1G72275, AT1G72410, AT1G72416, AT1G72430, AT1G72480, AT1G72500, AT1G72510, AT1G72545, AT1G72580,
AT1G72600, AT1G72620, AT1G72640, AT1G72645, AT1G72690, AT1G72720, AT1G72755, AT1G72790, AT1G72820, AT1G72855, AT1G72920, AT1G73040, AT1G73065, AT1G73066, AT1G73090, AT1G73110, AT1G73120, AT1G73210, AT1G73325, AT1G73350, AT1G73380, AT1G73390, AT1G73400, AT1G73470, AT1G73510,
AT1G73550, AT1G73560, AT1G73570, AT1G73620, AT1G73710, AT1G73770, AT1G73780, AT1G73850, AT1G73885, AT1G73890, AT1G73950, AT1G73970, AT1G74035, AT1G74055, AT1G74088, AT1G74150, AT1G74220, AT1G74240, AT1G74280, AT1G74290, AT1G74300, AT1G74370, AT1G74385, AT1G74410, AT1G74456,
AT1G74458, AT1G74490, AT1G74510, AT1G74530, AT1G74580, AT1G74640, AT1G74675, AT1G74680, AT1G74750, AT1G74790, AT1G74860, AT1G74875, AT1G74929, AT1G75050, AT1G75125, AT1G75140, AT1G75150, AT1G75160, AT1G75166, AT1G75190, AT1G75260, AT1G75335, AT1G75360, AT1G75400, AT1G75460,
AT1G75510, AT1G75580, AT1G75590, AT1G75620, AT1G75670, AT1G75717, AT1G75720, AT1G75730, AT1G75785, AT1G75800, AT1G75810, AT1G75860, AT1G75945, AT1G75960, AT1G75980, AT1G76020, AT1G76065, AT1G76185, AT1G76190, AT1G76200, AT1G76210, AT1G76220, AT1G76230, AT1G76240, AT1G76250,
AT1G76280, AT1G76290, AT1G76465, AT1G76480, AT1G76520, AT1G76530, AT1G76590, AT1G76600, AT1G76610, AT1G76620, AT1G76630, AT1G76660, AT1G76700, AT1G76705, AT1G76728, AT1G76740, AT1G76770, AT1G76780, AT1G76830, AT1G76840, AT1G76910, AT1G76954, AT1G76955, AT1G76960, AT1G76965,
AT1G76980, AT1G76994, AT1G77020, AT1G77093, AT1G77122, AT1G77138, AT1G77145, AT1G77160, AT1G77230, AT1G77270, AT1G77350, AT1G77400, AT1G77405, AT1G77480, AT1G77500, AT1G77525, AT1G77550, AT1G77580, AT1G77600, AT1G77650, AT1G77655, AT1G77660, AT1G77682, AT1G77700, AT1G77765,
AT1G77855, AT1G77880, AT1G77885, AT1G77910, AT1G77930, AT1G77932, AT1G77960, AT1G78030, AT1G78070, AT1G78110, AT1G78150, AT1G78172, AT1G78180, AT1G78230, AT1G78265, AT1G78450, AT1G78460, AT1G78470, AT1G78476, AT1G78480, AT1G78520, AT1G78550, AT1G78635, AT1G78640, AT1G78730,
AT1G78740, AT1G78750, AT1G78780, AT1G78790, AT1G78810, AT1G78820, AT1G78830, AT1G78840, AT1G78860, AT1G78880, AT1G78890, AT1G78895, AT1G78922, AT1G79030, AT1G79060, AT1G79075, AT1G79103, AT1G79130, AT1G79160, AT1G79170, AT1G79190, AT1G79210, AT1G79260, AT1G79390, AT1G79420,
AT1G79480, AT1G79485, AT1G79510, AT1G79660, AT1G79770, AT1G79780, AT1G79910, AT1G79970, AT1G79985, AT1G80060, AT1G80120, AT1G80130, AT1G80133, AT1G80165, AT1G80180, AT1G80200, AT1G80220, AT1G80230, AT1G80245, AT1G80315, AT1G80325, AT1G80440, AT1G80450, AT1G80470, AT1G80500,
AT1G80520, AT1G80525, AT1G80530, AT1G80540, AT1G80570, AT1G80610, AT1G80625, AT1G80630, AT1G80700, AT1G80720, AT1G80745, AT1G80810, AT1G80865, AT1G80880, AT1G80890, AT1G80960, AT1G80970, AT1G80980, AT1G80990, AT2G01008, AT2G01021, AT2G01023, AT2G01035, AT2G01045, AT2G01050,
AT2G01070, AT2G01080, AT2G01090, AT2G01100, AT2G01175, AT2G01240, AT2G01260, AT2G01300, AT2G01310, AT2G01360, AT2G01370, AT2G01379, AT2G01400, AT2G01410, AT2G01554, AT2G01560, AT2G01580, AT2G01640, AT2G01667, AT2G01680, AT2G01690, AT2G01740, AT2G01755, AT2G01780, AT2G01790,
AT2G01800, AT2G01810, AT2G01870, AT2G01913, AT2G01970, AT2G01990, AT2G02023, AT2G02026, AT2G02030, AT2G02050, AT2G02061, AT2G02103, AT2G02148, AT2G02170, AT2G02370, AT2G02410, AT2G02440, AT2G02455, AT2G02490, AT2G02493, AT2G02497, AT2G02498, AT2G02510, AT2G02515, AT2G02520,
AT2G02525, AT2G02550, AT2G02590, AT2G02610, AT2G02620, AT2G02630, AT2G02635, AT2G02640, AT2G02660, AT2G02680, AT2G02690, AT2G02695, AT2G02700, AT2G02730, AT2G02795, AT2G02835, AT2G02840, AT2G02870, AT2G02880, AT2G02890, AT2G03010, AT2G03020, AT2G03030, AT2G03040, AT2G03110,
AT2G03180, AT2G03230, AT2G03290, AT2G03300, AT2G03310, AT2G03320, AT2G03330, AT2G03350, AT2G03420, AT2G03430, AT2G03460, AT2G03470, AT2G03505, AT2G03560, AT2G03565, AT2G03567, AT2G03570, AT2G03580, AT2G03610, AT2G03630, AT2G03690, AT2G03740, AT2G03810, AT2G03821, AT2G03822,
AT2G03823, AT2G03850, AT2G03913, AT2G03930, AT2G03931, AT2G03932, AT2G03933, AT2G03936, AT2G03937, AT2G03955, AT2G03965, AT2G04031, AT2G04034, AT2G04037, AT2G04039, AT2G04041, AT2G04045, AT2G04046, AT2G04063, AT2G04115, AT2G04170, AT2G04190, AT2G04220, AT2G04340, AT2G04360,
AT2G04378, AT2G04380, AT2G04410, AT2G04440, AT2G04480, AT2G04495, AT2G04515, AT2G04621, AT2G04622, AT2G04675, AT2G04680, AT2G04690, AT2G04740, AT2G04790, AT2G04795, AT2G04800, AT2G04810, AT2G04830, AT2G04840, AT2G04850, AT2G04852, AT2G04865, AT2G04870, AT2G04900, AT2G04910,
AT2G04920, AT2G04925, AT2G05105, AT2G05160, AT2G05230, AT2G05250, AT2G05260, AT2G05270, AT2G05294, AT2G05310, AT2G05330, AT2G05350, AT2G05360, AT2G05400, AT2G05410, AT2G05420, AT2G05430, AT2G05510, AT2G05530, AT2G05540, AT2G05580, AT2G05590, AT2G05600, AT2G05632, AT2G05635

Identifier: GO:0003674
Synonyms: molecular function
Child terms with annotated genes: cytoskeletal motor activity (82); catalytic activity (8841); signal sequence receptor activity (19); structural molecule activity (602); transporter activity (1367); binding (11928); electron transfer activity (155); antioxidant activity (151); cargo receptor activity (7); protein folding chaperone (101); translation regulator activity (12); nutrient reservoir activity (12); molecular transducer activity (245); molecular adaptor activity (372); toxin activity (4); molecular function regulator activity (806); molecular carrier activity (178); transcription regulator activity (1914); general transcription initiation factor activity (43); molecular sequestering activity (8); molecular template activity (2); fusogenic activity (59); ATP-dependent activity (783); RNA folding chaperone (11); protein-containing complex destabilizing activity (3); protein-containing complex stabilizing activity (1); molecular tag activity (37); translation factor activity (112)
